GO term: ubiquitin ligase complex scaffold activity
Species: Sus scrofa
Database: Gene Ontology annotations
Description: The binding activity of a molecule that brings together an ubiquitin ligase and an ubiquitin ligase-substrate adaptor, permitting those molecules to function in a coordinated way.
Identifier: GO:0160072
Parent terms: is a protein complex scaffold activity
Aspect: molecular function
Evidence codes: IBA biological aspect of ancestor; IEA electronic annotation

Genes annotated directly (9):
- CUL1 (cullin 1): enables, IEA
- CUL2 (cullin 2): enables, IBA
- CUL3 (cullin 3): enables, IEA
- CUL4A (cullin 4A): enables, IBA
- CUL4B (cullin 4B): contributes to, IEA | enables, IBA
- CUL5 (cullin 5): enables, IBA; IEA
- CUL7 (cullin 7): enables, IBA; IEA
- CUL9 (cullin 9): enables, IBA
- SKP1 (S-phase kinase associated protein 1): enables, IEA
